Organism: Homo sapiens
Source: Enrichr library DisGeNET
Set type: genes associated with a disease
Resource: https://www.disgenet.org

Genes (17):
- AR (androgen receptor)
- ARHGAP24 (Rho GTPase activating protein 24)
- BRCA1 (BRCA1 DNA repair associated)
- CDH13 (cadherin 13)
- CDKN2A (cyclin dependent kinase inhibitor 2A)
- CFLAR (CASP8 and FADD like apoptosis regulator)
- CKAP4 (cytoskeleton associated protein 4)
- KLK3 (kallikrein related peptidase 3)
- PAEP (progestagen associated endometrial protein)
- RPE65 (retinoid isomerohydrolase RPE65)
- SHH (sonic hedgehog signaling molecule)
- TAP2 (transporter 2, ATP binding cassette subfamily B member)
- TNF (tumor necrosis factor)
- TP53 (tumor protein p53)
- TP63 (tumor protein p63)
- TP73 (tumor protein p73)
- UVRAG (UV radiation resistance associated)

Gene list: Recurrent Carcinoma
